Organism: Homo sapiens
Source: Rat Genome Database disease ontology annotations
Evidence codes: EXP inferred from experiment; IAGP association of genotype and phenotype; ISO sequence orthology; ISS sequence or structural similarity

Genes annotated directly (2):
- PRICKLE1 (prickle planar cell polarity protein 1): ISS from MouseDO
- ROR2 (ROR family WNT receptor 2): EXP from CTD PMID:12815588; IAGP from ClinVar; IAGP from OMIM; 11 more

Disease: autosomal recessive Robinow syndrome
A Robinow syndrome characterized by autosomal recessive inheritance of severe skeletal dysplasia characterized by dysmorphic facial features, including frontal bossing, hypertelorism, and broad nose, short-limbed dwarfism, vertebral segmentation, and genital hypoplasia that has material basis in homozygous or compound heterozygous mutations in the ROR2 gene on chromosome 9q22.
Identifier: DOID:0060764
Synonyms: costovertebral segmentation defect-mesomelia syndrome; COSTOVERTEBRAL SEGMENTATION DEFECT WITH MESOMELIA; RRS
Parent terms: is a autosomal recessive disease; is a Robinow syndrome; is a Maxillofacial Abnormalities
